# Cayman type cerebellar ataxia

Organism: Homo sapiens
Source: Rat Genome Database disease ontology annotations
Evidence codes: EXP inferred from experiment; IAGP association of genotype and phenotype; ISS sequence or structural similarity

An autosomal recessive cerebellar ataxia characterized by marked autosomal recessive inheritance, psychomotor retardation, cerebellar dysfunction including nystagmus, intention tremor, dysarthria, and wide-based ataxic gait, hypotonia and the absence of retinal abnormalities that has material basis in mutation in the ATCAY gene on chromosome 19p13.3.

Genes annotated directly (1):
- ATCAY (ATCAY kinesin light chain interacting caytaxin): EXP from CTD; IAGP from ClinVar; IAGP from OMIM; 3 more

Identifier: DOID:0060694
Synonyms: ATCAY; ATCAY-RELATED CONDITION; Cayman ataxia; Cayman cerebellar ataxia
Parent terms: is a autosomal recessive cerebellar ataxia
